Organism: Schizosaccharomyces pombe
Source: Gene Ontology annotations
Aspect: cellular component
Evidence codes: ISO sequence orthology

Genes annotated directly: part of, ISO (7):
cdc48, cue1, der1, hrd1, hrd3, npl4, ufd1

GO term: Hrd1p ubiquitin ligase complex
A multiprotein complex that recognizes and ubiquitinates proteins with misfolded luminal and membrane domains during ER-associated protein degradation (ERAD). In S. cerevisiae, this complex contains the ubiquitin ligase Hrd1p. In mammals, this complex contains the ubiquitin ligase HRD1 (Synoviolin) or AMFR (gp78).
Identifier: GO:0000836
Parent terms: is a ER ubiquitin ligase complex
